protoporphyrin IX
Homo sapiens, DSigDB

Evidence: text mining of abstracts

Genes named with it (29):
- ABCG2 (ATP binding cassette subfamily G member 2 (JR blood group)): PMID 23954234, 23993855, 21911299, 24235220, 23465372, 23189181
- ARSB (arylsulfatase B): PMID 20850938, 21627978, 24135682, 24509859, 24718052, 23263862
- ATP8A2 (ATPase phospholipid transporting 8A2): PMID 23189277, 21413014, 23475134, 24138165, 20223218, 20331521
- BCL2 (BCL2 apoptosis regulator): PMID 20211517, 21864799, 22710635, 22763982, 22739213
- CASP3 (caspase 3): PMID 20331521, 23978616, 24284092, 22115526, 22710635, 21352351
- CD8A (CD8 subunit alpha): PMID 21333932, 20676735, 19845760, 23092624, 21077899, 23911860
- COX8C (cytochrome c oxidase subunit 8C): PMID 24235220, 19953630, 23962849, 24032442, 23686770, 21824890
- F3 (coagulation factor III, tissue factor): PMID 22925987, 24392106, 20412370, 20610401, 20067959, 24373608
- F9 (coagulation factor IX): PMID 23780874, 19938001, 19938001, 22160131, 22160131, 23807243
- FECH (ferrochelatase): PMID 23480042, 22349098, 21304523, 20228423, 23097001, 23390541
- FTL (ferritin light chain): PMID 21673164, 21673164, 21673164, 21041989, 21041989, 24053588
- HBB (hemoglobin subunit beta): PMID 24900837, 22112112, 21560310, 24831516, 22093801, 21725569
- HEBP1 (heme binding protein 1): PMID 20519851, 22246987, 21037234, 20800521, 23604711, 23129114
- HMBS (hydroxymethylbilane synthase): PMID 21509470, 23429232, 21655622, 20850424, 22494411
- HMOX1 (heme oxygenase 1): PMID 23535229, 23535229, 23594402, 20055707, 20519851, 20519851
- HMOX2 (heme oxygenase 2): PMID 21248067, 21668870, 20733965, 22928017, 22928017
- IL6 (interleukin 6): PMID 24503057, 24503057, 23358254, 24033467, 21382476, 23265624
- ISYNA1 (inositol-3-phosphate synthase 1): PMID 21143607, 21975817, 23525626, 20138143, 20138143, 21256160
- LDHA (lactate dehydrogenase A): PMID 23475134, 24532136, 22864934, 22763982, 22015050, 22020364
- MPO (myeloperoxidase): PMID 24317481, 23437157, 21329954, 21324904, 22307279, 22068980
- MSC (musculin): PMID 21310927, 21627978, 21627978, 24509859, 20427704, 20427704
- POLD4 (DNA polymerase delta 4, accessory subunit): PMID 23649692, 22095827, 24033467, 23429283, 20691164
- PPOX (protoporphyrinogen oxidase): PMID 20823222, 22246987, 23429232, 24485831, 22021420
- PRDX2 (peroxiredoxin 2): PMID 22688660, 21748335, 22294697, 24421385, 22808084
- ROS1 (ROS proto-oncogene 1, receptor tyrosine kinase): PMID 24324921, 23280101, 23746762, 23978616, 22115526, 21655622
- SLC7A1 (solute carrier family 7 member 1): PMID 21329954, 23415145, 23762315, 20553500, 24598912, 21190753
- TNF (tumor necrosis factor): PMID 20415739, 20415739, 22586395, 24124891, 23406266, 22095827
- TP53 (tumor protein p53): PMID 21146529, 21146529, 24080830, 22763982, 22862424
- TRAPPC9 (trafficking protein particle complex subunit 9): PMID 20069433, 23475134, 21889488, 21889488, 20336621, 21062740
